microRNA set: TMEM138
Species: Homo sapiens
Database: miEAA, NPInter mature

microRNAs (133):
- hsa-miR-93-3p
- hsa-miR-3125
- hsa-miR-519c-3p
- hsa-miR-376a-3p
- hsa-miR-568
- hsa-miR-1225-3p
- hsa-miR-31-3p
- hsa-miR-570-3p
- hsa-miR-1296-5p
- hsa-miR-1224-3p
- hsa-miR-204-3p
- hsa-miR-302c-3p
- hsa-miR-26a-1-3p
- hsa-miR-520a-3p
- hsa-miR-424-5p
- hsa-miR-876-3p
- hsa-miR-9-3p
- hsa-miR-212-5p
- hsa-miR-6835-3p
- hsa-miR-513b-5p
- hsa-miR-196b-3p
- hsa-miR-497-3p
- hsa-miR-4288
- hsa-miR-199a-3p
- hsa-miR-15b-3p
- hsa-miR-503-3p
- hsa-miR-330-3p
- hsa-miR-369-3p
- hsa-miR-103a-2-5p
- hsa-miR-520d-3p
- hsa-miR-4458
- hsa-miR-371a-3p
- hsa-miR-635
- hsa-miR-762
- hsa-miR-543
- hsa-miR-520a-5p
- hsa-miR-520d-5p
- hsa-miR-3143
- hsa-miR-501-3p
- hsa-miR-548n
- hsa-miR-617
- hsa-miR-26a-2-3p
- hsa-miR-20a-3p
- hsa-miR-1276
- hsa-miR-30b-3p
- hsa-miR-664a-3p
- hsa-miR-153-3p
- hsa-miR-520b-3p
- hsa-miR-630
- hsa-miR-340-3p
- hsa-miR-3132
- hsa-miR-555
- hsa-miR-346
- hsa-miR-1252-5p
- hsa-miR-33b-3p
- hsa-miR-550a-5p
- hsa-miR-519b-3p
- hsa-miR-299-3p
- hsa-miR-4273
- hsa-miR-20b-3p
- hsa-miR-30c-1-3p
- hsa-miR-1197
- hsa-miR-3138
- hsa-miR-526b-3p
- hsa-miR-551b-3p
- hsa-miR-520g-3p
- hsa-miR-195-3p
- hsa-miR-4500
- hsa-miR-628-3p
- hsa-miR-302d-3p
- hsa-miR-424-3p
- hsa-miR-2117
- hsa-miR-515-3p
- hsa-miR-654-3p
- hsa-miR-518a-3p
- hsa-miR-548l
- hsa-miR-1321
- hsa-miR-532-3p
- hsa-miR-545-3p
- hsa-miR-548c-3p
- hsa-miR-527
- hsa-miR-141-3p
- hsa-miR-3192-5p
- hsa-miR-142-3p
- hsa-miR-519e-3p
- hsa-miR-133b
- hsa-miR-942-5p
- hsa-miR-494-3p
- hsa-miR-372-3p
- hsa-miR-16-1-3p
- hsa-miR-409-3p
- hsa-miR-520h
- hsa-miR-211-3p
- hsa-miR-379-3p
- hsa-miR-3189-3p
- hsa-miR-31-5p
- hsa-miR-1909-3p
- hsa-miR-19b-1-5p
- hsa-miR-769-3p
- hsa-miR-302b-3p
- hsa-miR-106a-3p
- hsa-miR-519d-3p
- hsa-miR-106b-3p
- hsa-miR-4302
- hsa-miR-520e-3p
- hsa-miR-4291
- hsa-miR-15a-3p
- hsa-miR-519a-3p
- hsa-miR-626
- hsa-miR-150-3p
- hsa-miR-548t-5p
- hsa-miR-340-5p
- hsa-miR-199b-3p
- hsa-miR-30c-2-3p
- hsa-miR-1248
- hsa-miR-376b-3p
- hsa-miR-302e
- hsa-miR-3529-5p
- hsa-miR-632
- hsa-miR-138-2-3p
- hsa-miR-1237-3p
- hsa-miR-3163
- hsa-miR-15b-5p
- hsa-miR-431-5p
- hsa-miR-302a-3p
- hsa-miR-217-5p
- hsa-miR-4270
- hsa-miR-96-3p
- hsa-miR-4312
- hsa-miR-335-3p
- hsa-miR-520c-3p
- hsa-miR-373-3p
- hsa-miR-17-3p
